Organism: Mus musculus
Source: miEAA, GO Annotations indirect mature

microRNAs (41):
- mmu-let-7b-5p
- mmu-miR-106a-5p
- mmu-miR-126a-3p
- mmu-miR-136-5p
- mmu-miR-141-3p
- mmu-miR-145a-5p
- mmu-miR-146a-5p
- mmu-miR-149-5p
- mmu-miR-150-5p
- mmu-miR-15a-5p
- mmu-miR-16-5p
- mmu-miR-17-3p
- mmu-miR-17-5p
- mmu-miR-181a-5p
- mmu-miR-19b-3p
- mmu-miR-200a-3p
- mmu-miR-20a-5p
- mmu-miR-20b-5p
- mmu-miR-210-3p
- mmu-miR-24-3p
- mmu-miR-29b-3p
- mmu-miR-324-3p
- mmu-miR-329-3p
- mmu-miR-340-5p
- mmu-miR-342-3p
- mmu-miR-344d-3p
- mmu-miR-344e-3p
- mmu-miR-3470b
- mmu-miR-362-3p
- mmu-miR-375-3p
- mmu-miR-377-3p
- mmu-miR-381-3p
- mmu-miR-410-3p
- mmu-miR-466f-3p
- mmu-miR-466i-3p
- mmu-miR-499-5p
- mmu-miR-539-3p
- mmu-miR-541-5p
- mmu-miR-7b-5p
- mmu-miR-93-5p
- mmu-miR-98-5p

microRNA set: positive regulation of trophoblast cell migration (GO:1901165)
